Vaccinia virus Ankara CP77 host range protein f3
Homo sapiens, Enrichr library Virus-Host PPI P-HIPSTer 2020

Set type: human proteins that interact, or are predicted to interact, with a virus or viral protein
Resource: http://phipster.org/

Genes (225):
ANKRD13B, ANKRD50, ZDHHC13, TNNI3K, KANK2, ANKS4B, GSK3B, FEM1A, PRKCA, ANKRD26P1, CSNK2A1, KANK1, BAG3, ANKRD29, LRRK2, PRICKLE1, CDKN2B, ANKS6, EGFR, FANK1, ANKRD20A5P, ANKRD6, ACBD6, PPP1R27, STK25,
KANK4, NOTCH1, ASB5, ANKFY1, TUBB4A, TUBA4A, ANKRD63, TRPC5, CDKL1, TUBA1B, EHMT1, TUBA1C, ANKLE1, PLA2G6, ANKRD46, TONSL, CLIP4, MAPK1, ANKRD28, GPANK1, TUBB2B, ASB14, NFKBID, TRIM28, CDK2,
VARS1, POTEJ, TUBB6, POTED, DZANK1, ASB7, ANK2, ANKRD10, POTEB2, ANKS1B, ANKRD30A, ZDHHC17, PPP1R16A, KIDINS220, ILK, TANC1, ANKRD34B, POTEC, MAPK3, POTEM, ANKRD65, ANKEF1, ANKRD20A1, TANC2, ANKRD30B,
FEM1B, USH1G, TNKS2, ASB10, ERBB2, SRC, GABPB2, ANKRD34A, SHANK1, ANKRD60, ANKZF1, POTEE, POTEA, PRKY, ASB2, ANK3, ANKRD52, ANKIB1, ESPNL, BCL3, ANKRD35, ANKDD1B, ANKRD19P, POTEI, CDK1,
KANK3, BARD1, ANKRD2, ANKRD31, ANKK1, GRB2, ASAP3, TUBB4B, SNCAIP, NOTCH4, TNKS, ASB16, UACA, PHKG2, ANKRD39, PRKACA, BRCA1, GIT2, ANKRD36B, BCORL1, POTEB, INVS, ANKDD1A, CASP3, TUBA1A,
NOTCH2, DGKZ, ANKRD1, ANKRD66, ACAP2, SOWAHD, NFKBIZ, DAPK1, PRKAA1, PPP1R13L, GLS, ANKRD23, POTEF, CDKN2A, MIB1, PPP1R16B, ANKRD49, A8MQB9, ASPG, ANKRD55, ANKRD44, SHANK3, GRK5, CASKIN2, NUDT12,
ASB18, CTTNBP2, STAT3, ASB8, HACE1, ASB4, TRPV6, ESPN, ANKRD18B, ANKRD20A3P, PSMD10, ANKRD42, TP53, GABPB1, ANKRD16, A8MYG8, ANKS1A, ANKRD26, ASB1, ANKRD20A4P, ASB3, BCOR, FEM1C, PRKCD, ANKRD33B,
ANKRD24, RNASEL, ANKRD61, EHMT2, RAI14, TRPA1, ANKHD1, ANKRD17, NFKB1, POTEH, STAT1, ASB15, CDK4, ANKRD30BL, ANKRD37, PPP1R12B, NFKB2, TUBB2A, ANKRD36, PPP1R13B, ANKRA2, ANKRD36C, ASB12, ERBB3, ANKRD20A8P,
ASB13, OSBPL1A, TRPC1, PPP1R12C, NFKBIA, ANKMY2, PLK1, RBPJ, POTEG, ASB6, MIB2, RELA, ANK1, ASB11, ANKRD20A2P, ANKRD27, ANKRD33, NOTCH3, CASKIN1, ANKRD11, RIPK4, NFKBIL1, TUBB8, ANKRD62, ABTB3
